# USP6

Organism: Homo sapiens
Source: Harmonizome dataset MSigDB Cancer Gene Co-expression Modules
Set type: co-expressed gene
Association: gene-gene associations by co-expression of genes across collections of microarray samples
Measurement: gene expression by microarray or RNA-seq

ubiquitin specific peptidase 6.  (NCBI Entrez Gene Database, 9098)

Genes (69):
GFM2, URGCP, MKS1, FBXL20, DHX37, IPO5, SNAPC3, KLHL18, SCAMP2, BOD1L1, ATG4B, SMG5, EPS15L1, TADA2B, RIPK1, COQ10A, GGT7, SEMA4F, KPNA6, ACAD11, TBC1D10B, KRT85, TMEM254, GIGYF1, OTUD6B,
MTCH2, SIN3A, KLHL17, AP2A1, GLYCTK, USP6, BAHD1, DIP2B, FAM167A, CS, MTMR7, IRAG1, PRDM4, DENND4A, POLR2M, FAN1, RMND5B, EDNRA, ERAL1, ADD2, ISCA1, SEC24A, TMEM138, TUT1, DHRS11,
VPS53, DDX11, ZNF672, FAM81A, COPS7A, TMX3, SH2B1, CNPPD1, TBC1D22B, MYO9A, COG5, LRIG2, VCP, DNAJC27, PEX11B, MMP16, EVI5L, TEX261, ATP2B2

Link: http://www.broadinstitute.org/gsea/msigdb/cards/GCM_USP6
